GOBP_CELLULAR_RESPONSE_TO_STEROID_HORMONE_STIMULUS
Homo sapiens, MSigDB 2026.2.Hs, GO biological process

cellular response to steroid hormone stimulus

Exact source: GO:0071383

Members (206):
ABHD2 ACOD1 ADTRP AIFM1 AKR1C3 ANXA1 AQP1 AR ASS1 ATP1A1 ATP1A2 ATP1A3 ATP5F1A AXIN2 BCL2L11 BMAL1 BRCA1 C1orf116 CALCOCO1 CALR CARM1 CASP9 CCDC62 CDK12 CFLAR
CLOCK CNOT1 CNOT2 CNOT9 CRY1 CRY2 CST11 DAB2 DAXX DDRGK1 DDX17 DDX5 DDX54 DEFA1 DEFA1B DEFA3 DNAAF4 EDN1 EFCAB6 EGLN2 EP300 ERRFI1 ESR1 ESR2 ESRRA
ESRRB ESRRG FAM107A FECH FLT3 FOXA1 FOXH1 FOXO3 FOXP1 GPER1 GSK3A GSK3B GSTP1 HCN2 HDAC1 HDAC2 HDAC6 HEYL HMGA2 HMGCS2 HNRNPU HSPA1A HSPA1B HSPA8 ISL1
JAK2 KANK2 KDM1A KDM3A KDM4C KDM5D KLF9 KMT2D LATS1 LBH LMO3 MED1 MGARP MT-ND3 NCOA1 NCOA4 NCOR1 NCOR2 NEDD4 NEUROD1 NKX3-1 NODAL NR0B1 NR1D1 NR2C1
NR2E1 NR2E3 NR3C1 NR3C2 NR4A3 OR51E2 PADI2 PAGR1 PAK1 PAQR7 PAQR8 PARK7 PARP1 PCK1 PCK2 PDE3A PER1 PGR PGRMC2 PHB1 PIAS2 PKN1 PLPP1 PMEPA1 POU4F2
PPARA PPARD PPARGC1B PPP5C PRMT2 RBFOX2 REST RHOXF1 RNF14 RNF6 RWDD1 RXRA RXRB RXRG SAFB SAFB2 SCGB2A1 SCGB2A2 SCNN1A SCNN1B SCNN1D SCNN1G SERPINF1 SFRP1 SIRT1
SMARCA4 SOX10 SRARP SRC SRD5A1 SSTR2 SSTR4 SSTR5 STC1 STRN3 TADA3 TAF1 TBX2 TCF21 TCF7L2 TFAP4 TFPI TGFB1 TMF1 TP63 TRERF1 TRIM68 TRIP4 UBA5 UBE2L3
UBE3A UBR5 UFL1 UFM1 UFSP2 UGT1A1 UGT1A10 UGT1A3 UGT1A4 UGT1A5 UGT1A6 UGT1A7 UGT1A8 UGT1A9 URI1 USP26 USP8 VDR VPS11 VPS18 VPS54 WBP2 YWHAH ZBTB7A ZDHHC7
ZFP36 ZFP36L1 ZFP36L2 ZMIZ1 ZNF366 ZNF764
